GOBP_CELLULAR_COMPONENT_DISASSEMBLY
Homo sapiens, MSigDB 2026.2.Hs, GO biological process

cellular component disassembly

Exact source: GO:0022411

Members (448):
ABCC8, ABCE1, ACIN1, ACTN2, ACVR1C, ADAM10, ADAM15, ADAM8, ADAMTS15, ADAMTS4, ADAMTS5, ADD1, ADD2, ADD3, ADGRB3, ADGRG1, ADRB2, AFG2B, AKAP8L, ANKZF1, APC, APC2, APEH, ARF6, ARHGEF2,
ASB2, ASCC2, ASCC3, ASPH, ATAD2, ATAD2B, ATG12, ATG14, ATG5, ATP2A2, ATP6V0A1, ATP6V0A2, ATP6V0A4, ATR, ATXN7, AURKA, AURKB, AVIL, BAX, BECN1, BLCAP, BMERB1, BNIP3, BOK, C1QA,
C1QB, C1QC, C1QL1, C3, CALCOCO2, CALM1, CAMSAP2, CAPG, CAPN10, CAPZA1, CAPZA2, CAPZA3, CAPZB, CARMIL1, CARMIL2, CASP3, CCDC66, CCSAP, CDK1, CDK5RAP3, CECR2, CFL1, CFL2, CHKA, CHMP1A,
CHMP1B, CHMP2A, CHMP2B, CHMP3, CHMP4A, CHMP4B, CHMP4BP1, CHMP4C, CHMP5, CHMP6, CHMP7, CIB1, CIDEA, CKAP2, CKAP5, CLASP1, CLASP2, CLEC16A, CLN3, CLTA, CLTB, CLTC, CMA1, CRACD, CST3,
CTDNEP1, CTSG, CTSK, CTSS, CTSV, CUL2, CUL5, CX3CL1, CX3CR1, DCTN1, DDR1, DDR2, DDRGK1, DEDD2, DENR, DFFA, DFFB, DICER1, DKK1, DNAJC17, DNAJC6, DNASE1L3, DNASE2, DNASE2B, DPP4,
DSTN, DUSP3, DYRK3, EIF2D, EIF4E2, ELAC1, ELANE, ENDOG, ENG, EPHA4, EPS8, ERN2, ETF1, EXOC8, EXOG, F2RL1, FAF2, FAP, FER, FGF13, FGFR4, FIGNL1, FIRRM, FLII, FLOT1,
FOXL2, FSCN1, FURIN, FYCO1, GABARAP, GABARAPL1, GABARAPL2, GABARAPL3, GAK, GAS2L1, GAS2L2, GCN1, GDPD2, GFM2, GIGYF2, GOLGA2, GPER1, GRWD1, GSN, GSPT1, GSPT2, GTPBP6, H2AC25, H2BC1, HBS1L,
HDAC6, HDGFL3, HEMK1, HMGA1, HNF1A, HPN, HPSE, HSPA8, IGF1R, IL1B, IL6, INSR, IQSEC1, IRAK3, IRGM, IST1, ITGAM, ITGB1, JMJD4, KAT5, KATNB1, KCNK13, KIF18A, KIF18B, KIF19,
KIF21A, KIF24, KIF2A, KIF2B, KIF2C, KIF5B, KIF9, KLC1, KLHDC10, KLK4, KLK5, KLK7, LAMC1, LAMP2, LIMA1, LMOD1, LMOD2, LMOD3, LPIN1, LRP1, LTN1, MAP1A, MAP1B, MAP1LC3A, MAP1LC3B,
MAP1LC3B2, MAP1LC3C, MAP1S, MAP4K4, MAPRE2, MCTS1, MELTF, MFSD8, MICAL1, MICAL2, MICAL3, MID1IP1, MIR195, MIR205, MIR24-1, MIR29B1, MIR29C, MIR92A1, MIR98, MMP1, MMP10, MMP11, MMP12, MMP13, MMP14,
MMP15, MMP19, MMP2, MMP3, MMP7, MMP8, MMP9, MPO, MRPL58, MRRF, MTIF2, MTIF3, MTPN, MTRES1, MTRF1, MTRF1L, MTRFR, MYC, MYLK3, NAPA, NAPB, NAV3, NCKAP5, NCKAP5L, NEDD9,
NEK6, NEMF, NEMP1, NES, NFE2, NGEF, NME1, NOXO1, NPLOC4, NSF, OGFOD1, PADI4, PAK4, PDPN, PDXP, PELO, PEX10, PEX12, PEX14, PEX2, PEX5, PHF23, PIF1, PIK3C3, PIK3CA,
PIK3R1, PIK3R4, PLAAT1, PLAAT3, PLAU, PLAUR, PLEK, PLEK2, PLEKHH2, PLG, PLIN2, PLIN3, PLK1, PLK3, PLXNC1, PNPLA2, PPP1CA, PPP1R10, PPP1R9B, PRICKLE1, PRKAA1, PRKAA2, PRKCA, PRKCB, PRR3,
PRSS1, PRSS2, PTRH1, PYM1, RAB40A, RACK1, RCHY1, RDX, RECK, RHOU, RNF10, RNF14, RNF25, RNF7, RPL23, RRP7A, RSPH6A, RUBCN, RUBCNL, SARM1, SAYSD1, SCAF4, SCAF8, SCIN, SEMA5A,
SET, SETX, SH3BP1, SH3GL1, SH3PXD2B, SHFL, SHISA5, SKIC2, SKIC3, SKIC8, SLN, SMAD7, SMARCE1, SMCR8, SNAI2, SNAP29, SNX14, SPAST, SPEF1, SSRP1, STAT3, STMN1, STMN2, STMN3, STMN4,
STMND1, STX17, STX1A, STX5, SUPT16H, SVIL, SWAP70, SYNJ1, TAOK1, TBC1D25, TCF25, TCIRG1, TECPR1, TFIP11, TGFB1, TGFB2, TGFB3, TGFBR1, TIMP3, TMEM39A, TMOD1, TMOD2, TMOD3, TMOD4, TMPRSS6,
TNF, TNP1, TOM1, TOP2A, TPSAB1, TPX2, TRAF2, TREM2, TRIM21, TRIM54, TRIM58, TRIOBP, TRIP4, TRNT1, TRPV4, TSG101, TTBK2, TWF1, TWF2, UBQLN1, UBQLN4, UFD1, UFL1, UFSP2, UPF1,
USP10, UVRAG, VAMP8, VANGL2, VCP, VIL1, VILL, VMP1, VPS16, VPS33A, VPS39, VPS4A, VPS4B, VPS54, VRK1, VTA1, WASHC1, WASHC2C, WDR1, WNK1, XKR8, ZFAND1, ZNF598
